# low-set ears

Organism: Homo sapiens
Source: Harmonizome dataset HPO Gene-Disease Associations
Set type: phenotype
Association: gene-phenotype associations by mapping disease genes to disease phenotypes
Measurement: association by data aggregation

Upper insertion of the ear to the scalp below an imaginary horizontal line drawn between the inner canthi of the eye and extending posteriorly to the ear. (Human Phenotype Ontology, HP_0000369)

Genes (367):
ITGA8, ASXL1, CAMKMT, SMOC1, MYCN, EIF4A3, COMT, CC2D2A, CEP41, FBN1, ARL13B, HDAC8, RAF1, EPG5, CRPPA, PLOD3, ERCC4, ATP6V0A2, INSR, ERCC1, PORCN, FGF20, BUB1, HDAC6, COL4A1,
CDC6, QARS, CPLANE1, ROR2, SRCAP, SKIC3, NAA10, PEX11B, STAC3, GK, ZBTB18, MEIS2, SEMA5A, BBS9, NF1, HSD17B4, BAZ1B, B3GLCT, ADSL, EZH2, HIRA, RPGRIP1L, DIS3L2, ORC6, GNAI3,
MEGF8, B9D1, PAFAH1B1, SLC26A2, PIEZO2, NSD2, FKRP, HOXB1, HBA1, COL2A1, CHRND, TBX4, B3GALNT2, GNE, MVK, MKS1, BBS7, BBS10, NALCN, DHCR7, NSD1, KIF7, SDCCAG8, LMNA, CDT1,
RAB23, CEP57, PCNT, C12orf57, ABCD3, KCTD1, BPNT2, WNT3, DHODH, ATPAF2, CNTN4, B3GNT1, RBM10, RFC2, MRPS16, HOXD13, STAMBP, CLIP2, GLI3, ALX3, MAP2K1, COL11A2, POMT2, HBA2, KIF22,
SEMA3E, BBS12, LETM1, VIPAS39, RECQL4, BBS5, ZBTB24, FGFR2, ZDHHC9, CD96, COG1, CPT2, SKI, GTF2IRD1, SLC3A1, FREM2, TMEM138, CCDC22, FAT4, INPP5E, NFIX, NIPBL, KCNJ2, FRAS1, BMP4,
B9D2, RARB, ASCL1, GLUL, PEX14, CTSD, FGD1, KIFBP, MECP2, ORC1, MPST, MED12, ERF, FGFR3, SPRED1, ACOX1, FAM20C, LFNG, RNU4ATAC, OCRL, IGBP1, RAB18, AP3B1, VPS33B, ACTB,
PDE6D, LIFR, KCNAB2, WDR35, RAPSN, ANTXR1, GBA1, IRX5, CPAP, PTPN11, FAM111A, TMEM67, MBTPS2, GPC4, MEF2C, RBM8A, POMGNT2, EDN3, XYLT1, HES7, GPC6, SATB2, EXT1, LMBRD1, TBX2,
PTEN, EPHX1, SOS1, RAI1, PEX19, PEX12, CRBN, UMPS, POMGNT1, BBS1, A2ML1, TRPS1, CRLF1, PAX2, PEX26, HYLS1, AHI1, PTH1R, TFAP2A, NELFA, GRIP1, GPC3, TBCE, WASHC5, RAD21,
AKT1, CHD7, OTX2, NSUN2, RAB3GAP1, FKTN, TFAP2B, PEX1, GNS, PHOX2B, GABRD, STRA6, PLCB4, LIG4, PTF1A, NPHP1, CDKN1C, PPM1B, NOTCH2, CILK1, TMCO1, RIT1, TMEM231, ALX4, AHDC1,
KAT6B, ZMPSTE24, UPF3B, PEX16, CHST14, LZTFL1, PTCH1, FLNA, MKKS, ARVCF, TCTN1, CREBBP, COL3A1, ATIC, LRRC8A, NEB, SF3B4, SETBP1, ATRX, PRRX1, ZNF423, CHRNA7, PREPL, ARX, SIM1,
PEX6, IFT27, MAP2K2, ACTG2, TBC1D20, GLE1, TWIST1, ALDH18A1, PEX13, PAX1, SMAD4, FANCB, POMT1, DHCR24, CHL1, GDNF, ORC4, TMEM237, RET, YWHAE, TBL2, SMC1A, TBC1D24, RB1, TMEM216,
CHRNA1, CCBE1, RPL35A, SMC3, LIMK1, NRAS, MBD5, RMRP, ALX1, FGF10, CHRNG, AMER1, EFTUD2, MRPS22, ACP5, EFEMP2, ZC4H2, TMEM70, MMACHC, WNT7A, DLL3, EYA1, ESCO2, BBS4, SHOC2,
TRIM32, CANT1, ACAN, KRAS, B3GAT3, DOK7, RXYLT1, HSPG2, PEX3, DSE, POMK, DST, RAB3GAP2, TTC8, KMT2A, LRP2, ITCH, CBL, CSPP1, ARID1B, RNASEH2A, DNMT3B, MESP2, COL11A1, TCTN2,
WNT5A, UBE3B, SRD5A3, RAB40AL, FGFR1, WDPCP, DOCK6, UFD1, HRAS, PEX5, PEX10, TRPV4, GTF2I, ELN, ARL6, SOX9, FIG4, BCOR, RIPK4, BUB1B, LBR, BUB3, RPGRIP1, BBS2, BDNF,
BRAF, ATR, BMPER, OFD1, OCLN, PEX2, TBX1, SEPTIN9, BBIP1, PRDM16, ANKRD11, TCTN3, CEP290, GP1BB, LARGE1, PKHD1, CTNND2

Link: http://compbio.charite.de/hpoweb/showterm?id=HP:0000369
